Organism: Drosophila melanogaster
Source: FlyBase phenotype annotations (phenotypic class, or the anatomical structure affected)

Genes whose perturbation gives this phenotype (1):
- insc (inscuteable): insc<K305R> PMID:38589651

Phenotype: mechanosensory neuron of femoral chordotonal organ
Mechanosensory neuron that innervates a scolopidium of a femoral chordotonal organ. Each scolopidium is innervated by two such neurons (Shanbhag et al., 1992; Kuan et al., 2020). There are around 135 per leg and they project through the leg nerve to the ventral nerve cord, with a small minority (3-4) continuing to the brain (Mamiya et al., 2018; Phelps et al., 2021). They are cholinergic proprioceptive sensory neurons (Mamiya et al., 2018; Agrawal et al., 2020).
Identifier: FBbt:00048051
Synonyms: FeCO; FeCO neuron
Parent terms: is a mechanosensory neuron of leg chordotonal organ; is a proprioceptive sensory neuron; is a adult cholinergic neuron
